Gene list: T55-Gastrocnemius Consensus
Species: Rattus norvegicus
Database: Enrichr library MoTrPAC 2023
Set type: genes responding to endurance training in rat tissues
Resource: https://motrpac-data.org/

Genes (561):
AABR07025277.1, AABR07030501.1, AABR07030527.1, AABR07035218.1, AABR07035839.1, AABR07067814.1, AABR07068316.1, Abcb4, Abcb6, Abcc8, Abra, AC096601.1, AC098459.1, AC110846.1, AC134224.2, Acadsb, Ache, Acsf2, Acsl4, Acta1, Adam19, Adgrf5, Adgrl1, Adhfe1, Adprhl1,
Adra1a, Agfg2, Agtpbp1, Aifm1, Aldh1a2, Aldh5a1, Aldh6a1, Amigo1, Amotl1, Ankh, Ankrd23, Ankrd9, Apobec2, Apold1, App, Aqp4, Arhgef37, Arrdc2, Arrdc3, Art1, Art5, Asb16, Asb2, Atf3, Atf5,
Atg7, Atp1a1, Atp1a2, Atp1b3, Atp5if1, Atp5mc1, Atp5mf, B4galnt1, Barx2, Bcap31, Bcat2, Bckdk, Bhlhe40, Bhlhe41, Bola3, Bpgm, Bzw1, C17h6orf62-ps1, C3h11orf96, Ca2, Cab39, Cabcoco1, Camk2a, Capn2, Card19,
Cavin4, Ccdc136, Ccdc9b, Ccr7, Cd55, Cd63, Cd93, Cdh5, Cebpb, Cep83, Cep85l, Chchd3, Chd7, Chordc1, Chrnb1, Cib2, Cited4, Ckmt2, Clip1, Clk3, Col15a1, Col2a1, Col3a1, Col5a1, Col5a2,
Col6a1, Col6a2, Col7a1, Coq3, Coq9, Cox4i1, Cox5a, Cox6b1, Cox7a1, Cox7a2-ps2, Cox7b, Cox8b, Coxfa4l2, Cpt2, Crhr2, Crym, Cse1l, Csrp3, Ctxn3, Cxcl12, Cyb5r1, Cycs, Dag1, Dbi, Ddah1,
Ddi2, Ddx39b, Decr1, Dennd6b, Dgat2, Dglucy, Dhcr24, Dmd, Dnajb4, Dot1l, Dusp10, Dusp29, Dusp3, Dusp7, Dyrk1b, Dysf, Ech1, Eda2r, Eef2k, Egr1, Eif4ebp1, Epas1, Erfe, Espl1, Fbn1,
Fbp2, Fbxo32, Fbxo6, Fgf2, Fggy, Fitm2, Fkbp9, Flnc, Flt1, Foxn3, Foxo6, Fus, Fzd4, G3bp2, Gabarap, Gadd45a, Galk1l1, Galnt5, Gamt, Gas7, Gbe1, Gdpd1, Gga1, Ghitm, Glul,
Gnas, Golga4, Got1, Got2, Gpbp1l2, Gpcpd1, Gpd1, Gpd1l, Gpi, Gpr88, Gpt2, Gsta1, Gstm2, Gsto1, Habp4, Haus8l2, Hba-a2, Hcn4, Helz2, Herc2, Hhatl, Hif3a, Hint2, Hivep2, Hjv,
Hk2, Hmgn2-ps4, Hnrnpa2b1, Hnrnpab, Hsc70-ps1, Hsdl2, Hspa1l, Hspa4l, Hspa5, Hspa8, Hspb1, Hspb7, Hspb8, Ifitm10, Igdcc4, Igf2, Igf2r, Il6r, Ip6k3, Iqsec2, Itga4, Itga7, Itm2a, Jam2, Jph2,
Jun, Jund, Jup, Kank1, Kcnb1, Kcnc1, Kcnj11, Kcnj12, Kcnn3, Kcnq5, Kiaa2012, Kifc3, Klf9, Klhdc3, Klhl21, Klhl33, Klhl40, Klhl41, Knop1, Kpna4, Ksr1, Lamb3, Laptm4a, Lbx1, Ldha,
Ldlr, Lgi3, Lipg, Lman2, Lmna, Lnpk, LOC102548286, LOC102552344, Lpar6, Lrrc20, Lrrc39, Lrrn2, Ltb, Ltbp2, Lyz2, Magt1, Map1a, Map1lc3a, Map1lc3b, Map2k3, Map7d1, Map7d2, Mat2a, Mb, Mcee,
Me3, Mecr, Med22, Medag, Megf10, Met, Mex3d, Mfap5, Mgst3, Mid1ip1, Midn, Mknk2, Mlf1, Mllt11, Mlxip, Mmp15, Moap1, Mreg, Mroh1, Mrpl38, Mrpl42, Mrpl57, Mrtfa, Msrb1, mt-Atp6,
mt-Co1, mt-Co3, mt-Cytb, mt-Nd1, mt-Nd2, mt-Nd5, mt-Nd6, Mtfr1l, Mtus1, Mybbp1a, Mybpc1, Myf6, Myh8, Myl12a, Mylk2, Mypn, Myzap, Nampt, Napa, Nbl1, Ncam1, Ndufa1, Ndufa12, Ndufa3, Ndufa6,
Ndufaf1, Ndufb11, Ndufb4, Ndufb4l4, Ndufb9, Ndufs3, Ndufs6, Ndufv1, Nek7, Nes, Neurl1, Nherf2, Nid1, Noct, Nop10, Nos3, Nox1, Npr3, Nrap, Nrep, Nrip1, Nt5m, Nudt8, Nupr1, Odf2,
Osgin1, P2rx6, P2ry2, Pacsin3, Padi2, Palld, Palmd, Paqr4, Parp3, Pcnt, Pcnx1, Pde4d, Pdgfa, Pdhx, Pdlim3, Pdlim7, Per1, Pfkfb3, Pgap4, Phkb, Phkg1, Phlda3, Phyhd1, Pik3c2b, Pik3cd,
Pim3, Pknox1, Plaat3, Plekhb2, Plin4, Pnpla2, Podxl, Polq, Ppard, Ppfia4, Ppp1r15a, Ppp1r27, Prdx2, Prg4, Prkab2, Prkca, Prodh1, Prrg3, Prrt4, Prss23, Prss46, Ptgfrn, Ptp4a3, Ptpn1, Ptprb,
Ptprn, Pvalb, Pwwp2b, Rab20, Rab7a, Rac1, Rangrf, Rapgef4, Rara, Rasd2, Rd3l, Reep6, Relt, Rere, Resf1, Retsat, RF00554, Rgs16, Rhobtb1, Rlim, Rnasek, Rnd1, Rnf103, Rnf13, Rnf139,
Rora, Rpl31-ps12, Rrad, Rtn4, Sall2, Samm50, Sc5d, Scarb2, Scube1, Sel1l3, Sema4d, Sema6c, Serpine1, Serpinh1, Sf1, Sfrp5, Sh2b2, Sh3bgr, Sh3bp5, Sh3glb1, Sh3rf2, Shd, Sik1, Six1, Slc12a2,
Slc25a25, Slc25a28, Slc25a30, Slc25a33, Slc26a10, Slc38a1, Slc38a3, Slc41a3, Slc43a1, Slc43a2, Slc47a1, Slc49a4, Slc4a1, Slc7a2, Slc8a3, Slc9d1, Slco4a1, Smarcd2, Smc4, Smco1, Smtnl2, Sostdc1, Spacdr, Sparc, Sqstm1,
Src, Srl, Srpk3, Srpra, Srsf4, St3gal2, St3gal5, Stat5a, Stat5b, Stip1, Strbp, Sumf2, Sun2, Sympk, Syngr1, Sypl2, Syt3, Tbc1d1, Tbc1d17, Tbc1d4, Tceal5, Tceal9, Tead4, Tecr, Thy1,
Tiam2, Timp3, Tmem109, Tmem127, Tmem131, Tmem132a, Tmem132b, Tmem252, Tmem263, Tmod1, Tnfrsf21, Tnnt2, Tob1, Tp63, Tpi1, Tpm1, Trdn, Trib2, Trim16, Trim35, Trim54, Tsc22d3, Tspan13, Tspan9, Tspo,
Ttc7a, Tuba4a, Tubb4b, Tubb6, Tug1, Tut1, Uaca, Ubald1, Ubald2, Ubl5, Ubxn10, Uckl1, Ugp2, Ulbp1, Ulk2, Uqcrb, Uqcrq, Usp2, Uts2r, Vcl, Vegfa, Vegfb, Wipf3, Wnk2, Wnt16,
Wwp1, Yme1l1, Ypel2, Ypel3, Zcchc2, Zdhhc1, Zfp385b, Zfp46, Zfp462, Zfp467, Zfp703
